Organism: Mus musculus
Source: Mouse Genome Informatics, Mammalian Phenotype annotations of single-gene genotypes

Genes whose perturbation gives this phenotype (64):
- Vrk3 (vaccinia related kinase 3): Vrk3<em1(IMPC)Mbp>/Vrk3<em1(IMPC)Mbp>
- Krt10 (keratin 10): Krt10<tm1Tmm>/Krt10<+> PMID:8603923
- Itgb2 (integrin beta 2): Itgb2<tm1Bay>/Itgb2<tm1Bay> PMID:14634077
- Tfap2b (transcription factor AP-2 beta): Tfap2b<tm1Rbu>/Tfap2b<tm1Rbu> PMID:12695560
- Mefv (Mediterranean fever): Mefv<tm5.1(MEFV)Chae>/Mefv<tm5.1(MEFV)Chae> PMID:21600797
- Tiparp (TCDD-inducible poly(ADP-ribose) polymerase): Tiparp<tm1b(EUCOMM)Wtsi>/Tiparp<+>
- exf (exfoliative): exf/exf PMID:131843
- Dgat1 (diacylglycerol O-acyltransferase 1): Dgat1<tm1Far>/Dgat1<tm1Far> PMID:19028692
- ap (alopecia periodica): ap/ap
- Pstpip2 (proline-serine-threonine phosphatase-interacting protein 2): Pstpip2<Lupo>/Pstpip2<Lupo> PMID:16397132
- Nfkbia (nuclear factor of kappa light polypeptide gene enhancer in B cells inhibitor, alpha): Nfkbia<tm1Bal>/Nfkbia<tm1Bal> PMID:7590249; Nfkbia<tm1Fey>/Nfkbia<tm1Fey> PMID:11067893
- Snap29 (synaptosomal-associated protein 29): Snap29<tm1b(EUCOMM)Wtsi>/Snap29<tm1b(EUCOMM)Wtsi> PMID:26747696
- scb (scabby): scb/scb
- Dsg4 (desmoglein 4): Dsg4<lah-J>/Dsg4<lah-J> PMID:10839719; Dsg4<lah>/Dsg4<lah> PMID:8752833
- Ldlr (low density lipoprotein receptor): Ldlr<tm1Her>/Ldlr<tm1Her> PMID:12937162
- Terf2ip (telomeric repeat binding factor 2, interacting protein): Terf2ip<em1(IMPC)Mbp>/Terf2ip<em1(IMPC)Mbp>
- Atf6b (activating transcription factor 6 beta): Atf6b<tm1.1(KOMP)Vlcg>/Atf6b<+>
- Alox12b (arachidonate 12-lipoxygenase, 12R type): Alox12b<mmy>/Alox12b<mmy> PMID:17429434
- Keap1 (kelch-like ECH-associated protein 1): Keap1<tm1Mym>/Keap1<tm1Mym> PMID:14517554
- Krtap17-1 (keratin associated protein 17-1): Krtap17-1<tm1.1(KOMP)Vlcg>/Krtap17-1<tm1.1(KOMP)Vlcg>
- Krt2 (keratin 2): Krt2<Mhdadsk2>/Krt2<Mhdadsk2> PMID:12533510; Krt2<Mhdadsk2>/Krt2<+> PMID:12533510; Krt2<tm1a(KOMP)Wtsi>/Krt2<tm1a(KOMP)Wtsi> PMID:24751727
- Ercc2 (excision repair cross-complementing rodent repair deficiency, complementation group 2): Ercc2<tm1Jhjh>/Ercc2<tm2(ERCC2)Jhjh> PMID:9651581; Ercc2<tm2(ERCC2)Jhjh>/Ercc2<tm2(ERCC2)Jhjh> PMID:9651581
- Card14 (caspase recruitment domain family, member 14): Card14<em1Maak>/Card14<em1Maak> PMID:39159782; Card14<em1Maak>/Card14<+> PMID:39159782
- Lrig1 (leucine-rich repeats and immunoglobulin-like domains 1): Lrig1<tm1Ita>/Lrig1<tm1Ita> PMID:12067728; Lrig1<tm1a(EUCOMM)Wtsi>/Lrig1<tm1a(EUCOMM)Wtsi> PMID:24721909; Lrig1<tm1a(EUCOMM)Wtsi>/Lrig1<tm1a(EUCOMM)Wtsi> PMID:24652767; 1 more
- Lbr (lamin B receptor): Lbr<ic>/Lbr<ic>; Lbr<ic-J>/Lbr<ic-J> PMID:12490533; Lbr<ic-J>/Lbr<ic-J> PMID:17403717
- Nfkbiz (nuclear factor of kappa light polypeptide gene enhancer in B cells inhibitor, zeta): Nfkbiz<tm1Mamo>/Nfkbiz<tm1Mamo> PMID:15491998
- Dmkn (dermokine): Dmkn<tm1Jonca>/Dmkn<tm1Jonca> PMID:24794495
- Spink5 (serine peptidase inhibitor, Kazal type 5): Spink5<tm1Hov>/Spink5<tm1Hov> PMID:15619623; Spink5<m1Btlr>/Spink5<m1Btlr>
- Klk11 (kallikrein related-peptidase 11): Klk11<em1Zlin>/Klk11<em1Zlin> PMID:36689511
- Xpa (xeroderma pigmentosum, complementation group A): Xpa<tm1Hvs>/Xpa<tm1Hvs> PMID:19114557
- Strx2: Strx2/Strx2<+>
- Hsd3b7 (hydroxy-delta-5-steroid dehydrogenase, 3 beta- and steroid delta-isomerase 7): Hsd3b7<tm1Rus>/Hsd3b7<tm1Rus> PMID:17601774
- Slc39a2 (solute carrier family 39 (zinc transporter), member 2): Slc39a2<tm1Gka>/Slc39a2<tm1Gka> PMID:17506078
- Sack1h (scaffolding CK1 anchoring protein H): Fam83h<tm1.1Jpsi>/Fam83h<tm1.1Jpsi> PMID:26788537
- Degs1 (delta 4-desaturase, sphingolipid 1): Degs1<Gt(OST368559)Lex>/Degs1<Gt(OST368559)Lex> PMID:17339025
- Scd1 (stearoyl-Coenzyme A desaturase 1): Scd1<flk>/Scd1<flk> PMID:16040962; Scd1<ab-2J>/Scd1<ab-2J> PMID:10854228; Scd1<ab-J>/Scd1<ab-J> PMID:10854228
- Ahr (aryl-hydrocarbon receptor): Ahr<tm1Gonz>/Ahr<tm1Gonz> PMID:9396142
- Flg (filaggrin): Flg<ft>/Flg<ft> PMID:24084074; Flg<tm1Amag>/Flg<tm1Amag> PMID:22409988; Flg<ft>/Flg<ft> PMID:23844115
- Blmh (bleomycin hydrolase): Blmh<tm1Geh>/Blmh<tm1Geh> PMID:10200322
- Strx4: Strx4/Strx4<+>
- Trpv3 (transient receptor potential cation channel, subfamily V, member 3): Trpv3<tm1.2Clph>/Trpv3<tm1.2Clph> PMID:20403327
- Slc27a4 (solute carrier family 27 (fatty acid transporter), member 4): Slc27a4<tm1.1Wsr>/Slc27a4<tm1.1Wsr> PMID:12821645
- Acer1 (alkaline ceramidase 1): Acer1<tm1a(EUCOMM)Wtsi>/Acer1<tm1a(EUCOMM)Wtsi> PMID:27126290
- Erp44 (endoplasmic reticulum protein 44): Erp44<m1Anu>/Erp44<m1Anu>
- Sharpin (SHANK-associated RH domain interacting protein): Sharpin<cpdm>/Sharpin<cpdm> PMID:8362989; Sharpin<cpdm>/Sharpin<cpdm>
- Abca12 (ATP-binding cassette, sub-family A member 12): Abca12<tm1Shzu>/Abca12<tm1Shzu> PMID:18632686
- Wc (waved coat): Wc/Wc<+>
- Sk: Sk/Sk<+>
- Ctsl (cathepsin L): Ctsl<tm1Cptr>/Ctsl<tm1Cptr> PMID:11023992
- Strx3: Strx3/Strx3<+>
- Ikbkg (inhibitor of kappaB kinase gamma): Ikbkg<tm1Mpa>/Ikbkg<+> PMID:10911992
- Lypd6 (LY6/PLAUR domain containing 6): Lypd6<tm1b(KOMP)Wtsi>/Lypd6<+>
- Awat2 (acyl-CoA wax alcohol acyltransferase 2): Awat2<tm1.2Golc>/Awat2<tm1.2Golc> PMID:32851726; Awat2<tm1.2Golc>/Y PMID:32851726
- Foxp3 (forkhead box P3): Foxp3<tm1.1Ayr>/Y PMID:12612578; Foxp3<sf>/0 PMID:16590412; Foxp3<sf>/Y PMID:16590412; 6 more
- Relb (Relb proto-oncogene, NFKB subunit): Relb<tm1Brv>/Relb<tm1Brv> PMID:10940923
- Smg6 (SMG6 nonsense mediated mRNA decay factor): Smg6<em1(IMPC)Mbp>/Smg6<+>
- Cst6 (cystatin E/M): Cst6<ichq>/Cst6<+> PMID:9212754
- Grhl3 (grainyhead like transcription factor 3): Grhl3<tm2.1(F2rl1)Cgh>/Grhl3<+> PMID:21245842
- Ttc7 (tetratricopeptide repeat domain 7): Ttc7<fsn>/Ttc7<fsn>; Ttc7<fsn-Jic>/Ttc7<fsn-Jic> PMID:16093647
- Rag1 (recombination activating 1): Rag1<tm1Mom>/Rag1<tm1Mom> PMID:16880407
- St14 (suppression of tumorigenicity 14 (colon carcinoma)): St14<tm2Bug>/St14<tm2Bug> PMID:14638864; St14<tm1Bug>/St14<tm1Bug> PMID:14638864
- Krt1 (keratin 1): Krt1<Mhdadsk12>/Krt1<+> PMID:16528356
- Mid2 (midline 2): Mid2<tm1b(KOMP)Wtsi>/Y
- gs (glabrous): gs/gs

Phenotype: scaly skin
loss of the outer layer of the epidermis in thick, dry scale-like patches
Identifier: MP:0001192
Synonyms: skin scales; skin scaling
Parent terms: is a abnormal skin appearance
